SOSS complex
Dictyostelium discoideum, Gene Ontology annotations

A protein complex that functions downstream of the MRN complex to promote DNA repair and the G2/M checkpoint. The SOSS complex associates with single-stranded DNA at DNA lesions and is composed of SOSS-B (SOSS-B1/OBFC2B or SOSS-B2/OBFC2A), SOSS-A/INTS3 and SOSS-C/C9orf80.

Identifier: GO:0070876
Parent terms: is a nuclear protein-containing complex
Aspect: cellular component
Evidence codes: IBA biological aspect of ancestor

Genes annotated directly (1):
- DDB_G0279223 (OB fold-containing protein, nucleic acid binding): part of, IBA
